glycine binding
Sus scrofa, Gene Ontology annotations

Binding to glycine, aminoethanoic acid.

Identifier: GO:0016594
Synonyms: aminoacetic acid binding; aminoethanoic acid binding; Gly binding
Parent terms: is a amino acid binding; is a carboxylic acid binding; is a cation binding
Aspect: molecular function
Evidence codes: IBA biological aspect of ancestor; IEA electronic annotation; ISS sequence or structural similarity

Genes annotated directly (1):
- GNMT (glycine N-methyltransferase): enables, IBA; IEA; ISS

Genes annotated directly: enables, IEA (8):
- GRIN1 (glutamate ionotropic receptor NMDA type subunit 1)
- SGSM2 (small G protein signaling modulator 2)
- GRIN2B (glutamate ionotropic receptor NMDA type subunit 2B)
- GLRA3 (glycine receptor alpha 3)
- GLRA2 (glycine receptor alpha 2)
- LOC100525376 (glycine receptor subunit alpha-4)
- GLRA1 (glycine receptor alpha 1)
- GRIN3A (glutamate ionotropic receptor NMDA type subunit 3A)
